Phenotype: oxidative stress resistance: decreased (2-tert-butylhydroquinone)
Species: Saccharomyces cerevisiae S288C
Database: Saccharomyces Genome Database phenotype annotations
Parent terms: is a oxidative stress resistance: decreased

Genes whose perturbation gives this phenotype (1):
- YFH1 (ferroxidase): null, classical genetics PMID:15130665
